negative regulation of renin secretion into blood stream
Macaca mulatta, Gene Ontology annotations

Any process that stops, prevents or reduces the frequency, rate or extent of renin secretion into blood stream.

Identifier: GO:1900134
Synonyms: down regulation of renin release into blood stream; down regulation of renin secretion into blood stream; down-regulation of renin release into blood stream; down-regulation of renin secretion into blood stream; downregulation of renin release into blood stream; downregulation of renin secretion into blood stream
Parent terms: is a negative regulation of protein secretion; is a regulation of renin secretion into blood stream
Regulates: negatively regulates renin secretion into blood stream
Aspect: biological process
Evidence codes: IEA electronic annotation; ISS sequence or structural similarity

Genes annotated directly (2):
- F2R (coagulation factor II thrombin receptor): involved in, IEA; ISS
- PDE1C (phosphodiesterase 1C): involved in, IEA
